inhibitory synapse
Sus scrofa, Gene Ontology annotations

A synapse in which an action potential in the presynaptic cell reduces the probability of an action potential occurring in the postsynaptic cell.

Identifier: GO:0060077
Parent terms: is a synapse
Aspect: cellular component
Evidence codes: IBA biological aspect of ancestor; IEA electronic annotation

Genes annotated directly (1):
- LHFPL4 (LHFPL tetraspan subfamily member 4): is active in, IBA | located in, IEA

Genes annotated directly: located in, IEA (4):
GLRA1, SLC32A1, IGSF9, GAD1
